GO term: DNA-binding transcription repressor activity
Species: Pseudomonas aeruginosa PAO1
Database: Gene Ontology annotations
Description: A DNA-binding transcription factor activity that represses or decreases the transcription of specific gene sets.
Identifier: GO:0001217
Parent terms: is a DNA-binding transcription factor activity
Aspect: molecular function
Evidence codes: IBA biological aspect of ancestor; IEA electronic annotation; IEP expression pattern; IMP mutant phenotype; IPI physical interaction

Genes annotated directly (22):
- algR (alginate biosynthesis regulatory protein AlgR): enables, IMP PMID:17766417
- amrZ (alginate and motility regulator Z): enables, IPI with RefSeq:NC_002516.2 PMID:15968052
- argR (transcriptional regulator ArgR): enables, IPI with RefSeq:NC_002516.2 PMID:15175298
- cifR (CifR protein): enables, IMP PMID:22843844
- desT (transcriptional regulator): enables, IPI with RefSeq:NC_002516.2 PMID:17877713
- fleQ (transcriptional regulator FleQ): enables, IMP PMID:22581773; IPI with RefSeq:NC_002516.2 PMID:22581773
- fur (ferric uptake regulation protein): enables, IPI with RefSeq:NC_002516.2 PMID:10658665; IEP PMID:21546589; IPI with RefSeq:NC_002516.2 PMID:8633080; IPI with RefSeq:NC_002516.2 PMID:9045799
- lexA (LexA repressor): enables, IBA
- mexR (multidrug resistance operon repressor MexR): enables, IPI with RefSeq:NC_002516.2 PMID:11208776
- narL (transcriptional regulator NarL): enables, IMP PMID:18832311
- nfxB (transcriptional regulator NfxB): enables, IPI with RefSeq:NC_002516.2 PMID:7592337
- ohrR (transcriptional regulator): enables, IMP PMID:20139188; IPI with RefSeq:NC_002516.2 PMID:20139188
- PA0942 (transcriptional regulator): enables, IPI with RefSeq:NC_002516.2 PMID:19717597
- PA1298 (hypothetical protein): enables, IBA
- PA2020 (transcriptional regulator): enables, IMP PMID:19589837
- PA2591 (transcriptional regulator): enables, IMP PMID:22505688; IPI with RefSeq:NC_002516.2 PMID:22505688
- PA3678 (transcriptional regulator): enables, IPI with RefSeq:NC_002516.2 PMID:15855505
- pchR (transcriptional regulator PchR): enables, IMP PMID:16194235
- ptxS (transcriptional regulator PtxS): enables, IPI with RefSeq:NC_002516.2 PMID:10438759; IMP PMID:10894751; IPI with RefSeq:NC_002516.2 PMID:10894751; IPI with RefSeq:NC_002516.2 PMID:22844393; 1 more
- rhlR (transcriptional regulator RhlR): enables, IMP PMID:16735731
- rsaL (regulatory protein RsaL): enables, IPI with RefSeq:NC_002516.2 PMID:16385073; IMP PMID:17172347; IPI with RefSeq:NC_002516.2 PMID:18045385
- vfr (cAMP-regulatory protein): enables, IMP PMID:12218009; IPI with RefSeq:NC_002516.2 PMID:12218009
